Organism: Gallus gallus
Source: Gene Ontology annotations
Aspect: cellular component
Evidence codes: IEA electronic annotation

Genes annotated directly: located in, IEA (4):
- CNTNAP2 (contactin associated protein 2)
- KCNC1 (potassium voltage-gated channel subfamily C member 1)
- SLC1A2 (solute carrier family 1 member 2)
- SPTBN1 (spectrin beta, non-erythrocytic 1)

GO term: axolemma
The portion of the plasma membrane surrounding an axon; it is a specialized trilaminar random mosaic of protein molecules floating within a fluid matrix of highly mobile phospholipid molecules, 7-8 nm in thickness.
Identifier: GO:0030673
Synonyms: axonal membrane
Parent terms: is a neuron projection membrane; part of main axon
